microRNA set: TENM3
Species: Homo sapiens
Database: miEAA, NPInter mature

microRNAs (6):
- hsa-miR-874-3p
- hsa-miR-494-3p
- hsa-miR-154-3p
- hsa-miR-10b-3p
- hsa-miR-96-5p
- hsa-miR-323a-3p
